Organism: Homo sapiens
Source: Alliance of Genome Resources disease annotations
Evidence codes: IAGP association of genotype and phenotype

Associated genes (1):
- PRPF6 (pre-mRNA processing factor 6): implicated, IAGP

Disease: retinitis pigmentosa 60
A retinitis pigmentosa that has material basis in mutation in the PRPF6 gene on chromosome 20q13.33.
Identifier: DOID:0110411
Synonyms: RP60
Parent terms: is a autosomal dominant disease; is a retinitis pigmentosa
